Organism: Homo sapiens
Source: ChEA3 tissue library, urinary
Content: genes co-expressed with the factor in samples of this tissue

Co-expressed genes (300):
MTF2, PSIP1, FXR1, WDR48, GPBP1, SMARCA5, CTPS2, CEP57, SINHCAF, RYBP, CWC22, NUP54, SMARCAD1, DHX36, HNRNPA3, N4BP2, CSTF3, NAP1L1, SLC39A10, INPP5F, COMMD2, CGGBP1, SLC2A3, KLHL23, UBE2K,
GPM6B, CHN1, KIF2A, RFC1, ANP32E, NASP, ZNF92, HNRNPH3, SIRT1, HMGXB4, PCNP, MSH6, MSH2, EXTL2, USP28, VASH2, HNRNPR, MBTD1, TMSB15A, G3BP2, SEC63, GRID2, ZRANB2, IQCB1, CEBPZ,
TMA16, SMC3, RBM27, SRSF3, DHX15, PRPF40A, ZNF134, PMS1, UBTD2, MOB4, AP1S2, CDCA7L, KCNT2, RPL22, CBX1, UBE2D3, COPG2, PPIG, C4orf46, RSBN1, SMARCE1, YTHDC1, KHDRBS1, REST, DARS1,
APPL1, CWC27, TCEAL8, NAP1L3, DCAF17, HNRNPDL, CFAP97, HNRNPLL, SRSF12, RNMT, NUCKS1, SSB, PPP4R2, CNTNAP2, AASDH, RPS3A, CDO1, RAD51AP1, HSP90AB1, RAD21, NELL2, USO1, SIKE1, RIMOC1, MND1,
C1orf52, CTDSPL2, ARL13B, LRRN1, TAF9B, ZMYM4, DDX50, HNRNPA1, RLF, ARL5B, CTBP2, TUBB2B, CENPH, PPP2R3C, DESI2, MIS18BP1, PWWP2A, AKIRIN1, PRKD3, GMCL1, MORF4L1, ARL6IP6, PPAT, PPIL4, ZNF326,
H3-3A, SMARCC1, RCHY1, SF3B1, BTF3L4, SLC27A6, TERF1, LRCH2, SALL2, NFXL1, HNRNPD, HMGB2, FZD7, PHF20, TCAF1, NKAIN1, RPAP3, WTAP, CCNJ, PABPC4L, HMG20A, SOX11, RTRAF, MARCHF7, HPF1,
ROR1, ZMAT4, C11orf58, ZC4H2, TRIM71, HNRNPA2B1, ZNF518B, GYG2, HDAC2, KIAA1143, SRSF7, LRRC40, SKA2, MTA3, ZCCHC10, ZBTB34, TMEM237, STMN1, GGPS1, ARHGAP19, EXOSC9, TRAPPC11, TAFA4, IWS1, IPO7,
CETN3, G2E3, ZNF281, CDC5L, ELMOD2, BRD7, SUMO1, ETAA1, MYNN, GTF2E1, ZNF334, SRP72, TRMT13, ZMYM5, NECAB1, KYAT3, ZFR, XRCC5, CHRNA9, NFYB, CD200, RSF1, GLMN, PRKCI, CNOT7,
IGSF1, RPL5, HNRNPC, SMARCA1, SAV1, TRA2B, EEIG2, SRRM1, EIF1AX, NUDT11, JARID2, ATG4C, ZNF501, CNTLN, KDM5B, PTMA, ZBTB26, ZNF644, XRN2, CCDC77, PLP1, CCKBR, PPP1CC, ZNF184, TBC1D15,
MSANTD3-TMEFF1, DCK, PNN, EIF3E, SET, RASA2, EIF5B, ADD2, SEPTIN3, RP11-382A20.3, NLGN4X, ZNF286A, KLHL7, RAB5A, ANOS1, METAP2, IREB2, CNOT8, HLTF, NRDC, LRAT, PPP3R1, SMNDC1, CRYGEP, SPAST,
TAF7, PHC1, KIF5B, FAM131B, PLEKHA8, RAB3GAP2, SUPT3H, CNKSR2, SLC25A36, FAM117B, EML4, WDR35, ORMDL1, WDHD1, CCNB1IP1, ETV1, RND2, RARS2, NUDT10, USP48, NUP160, HSDL1, GSPT2, CCAR1, ARID4B,
TMEM39A, KIF5C, EPM2AIP1, WBP11, ZFP69B, PROKR1, ANAPC10, TSLIG2, TDG, HAUS1, PAPOLA, HMGB1, TBPL1, AZI2, ZMYM1, GPATCH2, SYNCRIP, SRPK2, FKBP1B, SLC36A4, CCNI, SEPHS1, TTC33, ZDHHC22, TEX10

Transcription factor: RBPJ (recombination signal binding protein for immunoglobulin kappa J region)
